Organism: Caenorhabditis elegans
Source: Gene Ontology annotations
Aspect: molecular function
Evidence codes: EXP inferred from experiment; IEA electronic annotation

Genes annotated directly (2):
- mes-4 (Histone-lysine N-methyltransferase mes-4): enables, IEA
- set-18 (Histone-lysine N-methyltransferase set-18): enables, EXP PMID:29514099; IEA

GO term: histone H3K36 dimethyltransferase activity
Catalysis of the reaction: L-lysyl36-[histone H3] + 2 S-adenosyl-L-methionine = 2 H+ + N6,N6-dimethyl-L-lysyl36-[histone H3] + 2 S-adenosyl-L-homocysteine. This reaction is the successive addition of two methyl groups to the lysine residue at position 36 of histone H3, producing histone H3K36me2.
Identifier: GO:0140954
Synonyms: histone H3K36 dimethylase activity; histone H3K36 mono/dimethylase activity; histone lysine N-dimethyltransferase activity (H3-K36 specific)
Parent terms: is a histone H3K36 methyltransferase activity
